Organism: Caenorhabditis elegans
Source: Alliance of Genome Resources disease annotations
Evidence codes: IEA electronic annotation

Associated genes (1):
- prx-2 (RING-type E3 ubiquitin transferase (cysteine targeting)): implicated via orthology, IEA based on PEX2 (Hsa)

Disease: peroxisome biogenesis disorder 5B
A peroxisomal biogenesis disorder that is characterized by the overlapping phenotypes of neonatal adrenoleukodystrophy and infantile Refsum disease and that has material basis in homozygous or compound heterozygous mutation in the PEX2 gene on chromosome 8q21.
Identifier: DOID:0081434
Synonyms: PBD5B
Parent terms: is a autosomal recessive disease; is a peroxisomal biogenesis disorder
